Organism: Rattus norvegicus
Source: miEAA, GO Annotations indirect mature

microRNAs (7):
- rno-miR-203a-3p
- rno-miR-29a-3p
- rno-miR-290
- rno-miR-29b-3p
- rno-miR-133a-5p
- rno-miR-124-3p
- rno-miR-150-5p

microRNA set: cell migration involved in sprouting angiogenesis (GO:0002042)
